altered integrin mediated signaling pathway
Homo sapiens, Rat Genome Database Pathway Ontology annotations

An integrin signaling pathway that deviates from what its normal course should be. Aberrant integrin signaling pathway, alone or in combination with other pathways underlies various diseases. An example is hypertrophic cardiomyopathy that involves integrins and the synergy between integrins and growth factors. Aberrant integrin signaling has also been correlated with tumor progression in several cancers.

Identifier: PW:0000295
Parent terms: is a integrin mediated signaling pathway; is a altered cell adhesion signaling pathway
Evidence codes: IMP mutant phenotype; ISO sequence orthology; ISS sequence or structural similarity

Genes annotated directly (7):
- ITGA8 (integrin subunit alpha 8): ISO PMID:9054500
- ITGA4 (integrin subunit alpha 4): IMP PMID:18772397
- ITGA9 (integrin subunit alpha 9): IMP PMID:18772397
- ILK (integrin linked kinase): IMP PMID:18772397
- ITGB1 (integrin subunit beta 1): ISS PMID:9633916
- ITGA11 (integrin subunit alpha 11): IMP PMID:18772397
- ITGA1 (integrin subunit alpha 1): ISS PMID:10536667
